# decreased anxiety-related response

Organism: Rattus norvegicus
Source: Rat Genome Database, Mammalian Phenotype annotations

when compared to controls, subjects exhibit fewer responses thought to be indicative of anxiety in behavioral tests

Genes whose perturbation gives this phenotype (2):
- Nlgn3 (neuroligin 3): PMID:24773431
- Dpp4 (dipeptidylpeptidase 4): PMID:19327106

Further genes annotated to more specific terms (2):
Fmr1, Shank2

Identifier: MP:0001364
Synonyms: decreased anxiety; reduced anxiety; reduced anxiety in dark-light crossing task; reduced anxiety in elevated plus maze test; reduced anxiety in elevated zero maze test
Parent terms: is a abnormal anxiety-related response
Child terms with annotated genes: decreased thigmotaxis (2)
